# mitochondrial myopathy

Organism: Homo sapiens
Source: Harmonizome dataset DISEASES Curated Gene-Disease Association Evidence Scores
Set type: disease
Association: gene-disease associations by integrating evidence from manual literature curation
Measurement: association by literature curation

A myopathy that is characterized by mitochondrial dysfunction. (Human Disease Ontology, DOID_699)

Genes (8):
DNA2, MGME1, POLG, POLG2, RRM2B, SLC25A4, TWNK, TYMP
